mRNA catabolic process
Mus musculus, miEAA, miRPathDB GO Biological process mature

microRNAs (8):
mmu-miR-1946b, mmu-miR-1a-3p, mmu-miR-206-3p, mmu-miR-222-3p, mmu-miR-3080-3p, mmu-miR-3092-3p, mmu-miR-511-5p, mmu-miR-532-5p
